Stomatitis
Homo sapiens, Enrichr library DisGeNET

Set type: genes associated with a disease
Resource: https://www.disgenet.org

Genes (22):
- ABCC2 (ATP binding cassette subfamily C member 2)
- ALB (albumin)
- CAT (catalase)
- CD40LG (CD40 ligand)
- CSF3 (colony stimulating factor 3)
- CYP2B6 (cytochrome P450 family 2 subfamily B member 6)
- DMRTA1 (DMRT like family A1)
- FGF7 (fibroblast growth factor 7)
- H2AX (H2A.X variant histone)
- IFNA2 (interferon alpha 2)
- IL1A (interleukin 1 alpha)
- IL1B (interleukin 1 beta)
- IL1RN (interleukin 1 receptor antagonist)
- LMBRD1 (LMBR1 domain containing 1)
- MTHFR (methylenetetrahydrofolate reductase)
- MTOR (mechanistic target of rapamycin kinase)
- NBN (nibrin)
- PLG (plasminogen)
- SLC19A1 (solute carrier family 19 member 1)
- TFF3 (trefoil factor 3)
- TNF (tumor necrosis factor)
- XRCC1 (X-ray repair cross complementing 1)
